Organism: Homo sapiens
Source: Rat Genome Database Pathway Ontology annotations
Evidence codes: EXP inferred from experiment

Genes annotated directly: EXP from SMPDB (60):
ABCC8 ABCC9 ADRB1 AGTR1 ALG10B ATP1A1 ATP1A2 ATP1A3 ATP1A4 ATP1B1 ATP1B2 ATP1B3 ATP1B4 ATP2A2 CACNA1C CACNA1G CACNA1H CACNA2D2 CACNB1 CALM1 CHRM2 DLG1 FXYD2 HCN4 ITPR1
KCNA5 KCND3 KCNE1 KCNE2 KCNH2 KCNIP2 KCNJ11 KCNJ2 KCNJ3 KCNJ4 KCNJ5 KCNJ8 KCNK1 KCNQ1 MYLK PLCB1 PLN PRKACA PRKAR1A RYR2 SCN5A SLC8A1 SNTA1 SNTB1 SNTB2
TNNC1 TNNC2 TNNI1 TNNI2 TNNI3 TNNT1 TNNT2 TNNT3 TPM1 TPM2

Pathway: nadolol pharmacodynamics pathway
The pathway of nadolol-target interaction and of the biochemical or physiological responses to drug. The drug is non-selective blocker of adrenergic receptor beta. Genetic variations can cause differences in the response of the organism to the drug.
Identifier: PW:0002261
Parent terms: is a nadolol drug pathway
